Disease: T-Cell Immunodeficiency, Recurrent Infections, and Autoimmunity with or without Cardiac Malformations
Species: Rattus norvegicus
Database: Rat Genome Database disease ontology annotations
Identifier: DOID:9000240
Synonyms: COMBINED IMMUNODEFICIENCY DUE TO STK4 DEFICIENCY; IMD110; immunodeficiency-110; IMMUNODEFICIENCY 110 WITH LYMPHOPROLIFERATION; MST1 deficiency; STK4 deficiency
Parent terms: is a severe combined immunodeficiency
Evidence codes: ISO sequence orthology

Genes annotated directly (1):
- Stk4 (serine/threonine kinase 4): ISO from OMIM; ISO from ClinVar PMID:25741868
